Organism: Homo sapiens
Source: Enrichr library Rummagene signatures
Set type: gene sets mined from supplementary tables of open-access papers
Resource: https://rummagene.com/

Labelled down (195):
ABCF1, ACSBG1, ADAD1, ADGRG1, AGFG1, AIMP1, AKAP1, AKAP13, AMIGO2, ANXA1, ANXA2, ANXA2P2, ANXA4, APBA1, APLP2, ARAP1, ARFGAP1, ARFGAP2, ARFGAP3, ARHGEF7, ARPC1B, ATF7, ATP1A1, ATP1B3, ATP2B1,
BAIAP2L1, BET1L, BMP15, C3, CALD1, CCDC124, CD2BP2, CD59, CD5L, CDH15, CERS4, CERS5, CLTB, CNBP, CNN2, CORO1C, CPEB1, CPEB3, CSDE1, CSK, DAAM1, DAZAP1, DDX4, DHX36, DKC1,
EDC3, EDF1, EFHD2, EHD4, EIF3H, EIF4E2, EIF4ENIF1, ELAVL2, ELMO2, ELOB, ESRP1, FARSB, FMR1, FSCN1, GDF9, GEMIN6, GGA2, GGT6, GLG1, GNA13, GOLGA3, GRSF1, GTSF1, H1-3, H1-4,
HDLBP, HNRNPA2B1, HNRNPD, HNRNPL, HNRNPM, HSPB1, IGFBP7, ITGB1, ITGB3, ITGB4, KIT, LARP7, LCP1, MAEL, MAP1S, MAPKAPK5, MAPT, MARCKS, MARCKSL1, MARF1, MARK1, MARK2, MARK3, MED7, MPZL1,
MRPL58, MTMR2, MTMR6, MYLK, MYO1B, MYO1E, MYO5B, NCAM1, NCKIPSD, NDUFA2, NDUFA7, NDUFB5, NDUFV1, NRBP1, NTPCR, NUCLEOLIN, NUDCD3, PAH, PAIP1, PARD3, PEX1, PIH1D1, PLEKHG1, PLS3, PNLDC1,
POLM, PPP3R1, PRRC2A, PSPC1, PTBP2, PTK2, RAB11A, RAB8A, RAI14, RALGAPA1, RAP2A, RBMX, RBPMS2, RGN, RNASEK, RPL11, RPS6KA3, RRAGC, RRBP1, S100A13, SDHAF2, SEC23B, SEC24D, SERBP1, SET,
SETSIP, SFPQ, SLC16A1, SLC16A3, SMAP1, SNF8, SORT1, SPP2, SRI, STK26, STK31, STXBP3, SUB1, SYT5, SYTL3, TAF7, TCOF1, TCP11, TDRD1, TDRKH, TGM2, TJP1, TP63, TPM4, TRIOBP,
TUBB, UBA52, UBAP1, UBAP2, UBAP2L, USP16, VIM, VLDLR, VPS29, WASL, WIPF2, WNK3, XRCC1, YBX2, YBX3, YTHDF1, YTHDF2, ZFHX3, ZGLP1, ZNF182

Set: PMC8859466-Table 5.xlsx-Down GO2Protein-Gene Name
Study: PMC8859466
